Organism: Homo sapiens
Source: DisGeNET, all sources
Class: Disease or Syndrome

Score 0.1 to 0.3 (19):
- PNPLA3 (patatin like domain 3, 1-acylglycerol-3-phosphate O-acyltransferase)
- SAMM50 (SAMM50 sorting and assembly machinery component)
- GABPA (GA binding protein transcription factor subunit alpha)
- GCG (glucagon)
- GLP1R (glucagon like peptide 1 receptor)
- GPT (glutamic--pyruvic transaminase)
- HFE (homeostatic iron regulator)
- IL1B (interleukin 1 beta)
- IL6 (interleukin 6)
- KRT18 (keratin 18)
- MAP3K5 (mitogen-activated protein kinase kinase kinase 5)
- NFE2L2 (NFE2 like bZIP transcription factor 2)
- PPARA (peroxisome proliferator activated receptor alpha)
- TLR4 (toll like receptor 4)
- TNF (tumor necrosis factor)
- ADIPOQ (adiponectin, C1Q and collagen domain containing)
- SLC17A5 (solute carrier family 17 member 5)
- PARVB (parvin beta)
- NLRP3 (NLR family pyrin domain containing 3)

Score below 0.1, mostly text-mined (722):
PPARG, EHMT1, MIR122, CYP2E1, CCL2, NR1H4, TM6SF2, ZGLP1, FBL, LEP, MTTP, TGFB1, STAM, XPR1, FGF21, DPP4, HIF1A, CXCL10, MC4R, MUC1, STAT3, MLYCD, GPBAR1, AHR, ALB,
CASP3, CRP, MYD88, MAPK8, SLC5A2, NR0B2, CCR2, AFP, APOB, BCL2, CASP1, CD36, ABCC2, DECR1, HP, IL10, IL17A, LGALS3BP, CCL4, SELENOP, TLR2, TNFRSF1A, TP53, SQSTM1, SIRT1,
MIR21, MIR34A, ADH4, AEBP1, AGER, AHSG, AVP, CD68, CCR5, MAPK14, CYBB, CYP2B6, FOXO1, HGF, HMOX1, IGF1, CXCL8, INSR, LBP, LCN2, LEPR, LGALS3, MPO, MT1B, SERPINA1,
PIK3CA, PIK3CB, PIK3CD, PIK3CG, PKM, RARRES2, SETMAR, SLC10A2, SOD1, SPP1, SREBF1, STAT1, ADAM17, TIMP3, VCAM1, VDR, XBP1, CNBP, IRS2, FGF19, PEMT, SLCO1B1, PPARGC1A, ADAMTS13, WWTR1,
INTU, SIRT6, PNPLA2, HAMP, ELOVL6, OR10A4, RTL1, MIR33A, ACTB, AGT, AKT1, ABCD1, ALDH1A1, ALOX15, CEACAM1, BLVRA, CAT, RUNX1, CD44, CHIT1, CMKLR1, CRK, CYP3A4, CYP8B1, CYP27A1,
DNMT1, FABP1, FGF5, MTOR, FUT1, GCKR, GH1, GRN, CXCL1, GTF2H1, HCFC1, HMGB1, HNF4A, HSD11B1, HSPA5, IFNG, IL1A, IL1RN, IL2RA, IL4, IL18, IRF6, KDR, LDLR, MAT1A,
MMP2, MMP9, MT-CO1, MT-CO2, MTHFR, NNMT, NOS3, SERPINF1, PIN1, PRKAB1, MAPK1, RBP4, ROCK1, CCL5, SI, ST3GAL4, SMARCA4, SOD2, SYK, TAFAZZIN, UCP2, VDAC1, VEGFA, VTN, AIMP2,
RIPK1, CFLAR, NR1I2, MGAM, GRAP2, CYP7B1, GDF15, KEAP1, GAB2, AKR1A1, AHSA1, TXNIP, KHDRBS1, ATF6, DICER1, NUP62, RNF19A, POLDIP2, NOC2L, GNMT, HPGDS, SETD2, NOX4, DCTN4, TLR9,
RETN, AKR1B10, KLHL1, ADIPOR2, HAVCR2, GGTLC1, SLCO6A1, PCSK9, GSTK1, MIR144, MIR192, MIR223, MIR29A, MIR451A, SYCE1L, OCLN, LOC102724197, A2M, ABCA1, ACACA, ACACB, ACAT1, ACLY, ACO1, PLIN2,
ADH1B, PARP1, ADRA2A, GRK2, AHCY, ALDH2, ALDH1B1, ALDH1A3, AKR1B1, ALOX12, ALPP, ANGPT1, ANGPT2, ANPEP, ANXA1, APOA1, APOA4, APOC3, APOE, APP, FAS, AR, AREG, ARNT, STS,
ATHS, BAAT, BAX, BCL2A1, C3, CASP2, CASP8, CASP9, RUNX3, CBR1, CCK, CD1D, CD5L, CD14, CD34, CD38, CD40, CDK9, CDKN1A, CDKN2A, CETP, CHI3L1, CHUK, CLU, CLTC,
COL1A1, CPS1, CPT1A, CPT2, CSF2, CSF3, CCN2, CTNNB1, CTSD, CUX1, CYBA, CYP1A2, CYP3A7, CYP4A11, DCN, ACE, DDC, GADD45A, NQO1, DIO3, DLAT, DNMT3B, SLC26A3, ATN1, DSPP,
DUSP9, E2F1, GPR183, EGFR, EIF2S1, EIF2S3, ELANE, ERG, ERN1, ESR1, ESR2, ETS1, F2, F5, F12, FABP4, ACSL1, ACSL4, PTK2B, FAP, FASN, FAT1, FCGR2B, FDFT1, FGR,
FOLR2, FOS, NR5A2, G6PD, GCK, GFER, GIP, GPC3, GCLC, GLRX, GNAI1, GP1BA, CXCR3, FFAR1, GPS2, GPX1, GPX4, GRB2, NR3C1, CXCL2, GSTA1, GSTM1, GSTM2, GSTP1, HADHB,
HBA1, HCLS1, HDAC2, CFH, HLA-C, HLA-DQA1, HLA-DRB1, HMGCR, NR4A1, FOXA2, HNRNPU, HSPA1A, HSPA1B, HSPA8, ICAM1, IFNA1, IFNA13, IKBKB, IL2RB, IL3, CXCR2, IL13, IL13RA2, INS, IRF7,
IRS1, ISG20, ITGA5, ITGAM, ITGAV, ITGAX, ITGB2, ITPR2, JAK2, JUN, JUNB, LAMP1, LBR, LIF, LIPA, FADS1, LOXL2, LPL, LRPAP1, LTB, CYP4F3, LUM, LYZ, EPCAM, SMAD4,
MAOA, MCL1, SMCP, MEFV, MGAT2, MIF, MAP3K11, MMP1, MPP1, MPST, MST1R, MT-CO3, MT-ND6, MUC2, NBN, NCF2, NOTCH1, CCN3, NPPC, SLC11A2, NTRK2, NTS, OLR1, OTC, P2RX1,
P2RX3, P2RX4, P2RX5, P2RX7, P2RY1, P2RY2, P4HB, SERPINB2, PC, PCK1, PDK4, PIK3R1, PLD1, PLG, PON1, POU2F1, PPARD, PRKAA1, PRKAA2, PRKCB, MAPK3, PSMD12, PTGS2, PTPN1, PTPN2,
PTPN11, ALDH18A1, MOK, RDX, RELA, RENBP, RORA, ROS1, RYR2, S100A8, S100A10, SCD, CCL7, CCL11, XCL1, SELE, SFRP5, SRSF3, SHBG, SHH, SLC2A2, SLC4A1, SLC10A1, SLCO1A2, SLC22A1,
SLPI, SMPD1, SNAI1, FSCN1, SOX9, SPTBN1, SQLE, SREBF2, SULT1E1, STK11, SYT1, MAP3K7, HNF1A, TCF3, TCF7L2, TRBV20OR9-2, TFF3, TFR2, TFRC, TGM2, THBD, THRB, TIMP1, TLR3, TM7SF2,
TNFAIP3, TNFRSF1B, NR2C2, TRAF3, TRAF6, TUBB2A, TNFRSF4, TXNRD1, NSD2, XBP1P1, ZNF236, CXCR4, TFEB, KMT2D, MADCAM1, NRIP1, ARID1A, H4C9, FZD4, H4C1, H4C4, H4C6, H4C12, H4C11, H4C3,
H4C8, H4C2, H4C5, H4C13, H4C14, PLA2G6, ULK1, STK24, PIK3R3, KHSRP, PLA2G4C, PLPP1, STC2, HSD17B6, ABCB11, ALDH4A1, DGAT1, ABCC3, TNFSF10, TNFRSF6B, DLK1, CES2, HDAC3, ALDH1A2, EIF2S2,
CCRL2, SART1, P2RX6, NOG, PPIG, FADS2, ABCG2, LITAF, PTGES, CCL4L2, H6PD, ABCG1, BMS1, PLPPR4, MFN2, NR1I3, NAMPT, CELA3A, LPCAT3, PRMT3, PRG4, TLR6, ABCA8, CEPT1, YAP1,
MERTK, FST, NCOA2, UBD, PRDX4, NPC2, TNFSF13B, CORIN, SRSF10, CCL27, PGRMC1, NMU, SLC27A5, RIPK3, PSIP1, RASSF1, POLG2, SLCO2B1, KLRK1, MMRN1, DKK1, P2RX2, ERP44, LPIN1, SIRT3,
LPAR3, TMEFF2, PRDX5, PART1, TSKU, ATRNL1, TOR1AIP1, ZBTB20, PHGDH, LATS2, RNU1-1, SIGLEC7, PDLIM3, SLCO1B3, PYCARD, TBK1, HILPDA, G0S2, IL22, EXOSC3, GAL, MLXIPL, ADIPOR1, ANGPTL4, TLR7,
CRNKL1, SIRT7, GDE1, PIAS4, ACSL5, ARID4B, TUBA8, FBXW5, DGCR8, CRLS1, MOCOS, ATG16L1, RCBTB1, NAT10, ACOT13, ACSS2, ZC4H2, CHPT1, SLC12A9, ACKR3, LRRC7, SEMA6A, ARRDC3, CREBZF, PCTP,
LGR6, CIDEC, TMBIM1, XPO4, ALDH8A1, GORASP1, WNK1, FTO, GSDMD, ZC3H12A, ASRGL1, DGAT2, TRIM47, MTDH, DNER, PGLYRP2, MOGAT1, MRGPRX3, MRGPRX4, CYP2R1, H4C16, BHLHE23, REG3G, PPARGC1B, GPR151,
GPR119, SESN3, NRG4, TMPRSS6, OXER1, SGMS2, MLKL, SPRED2, GPRC6A, FNDC5, HSPA12A, MRGPRX1, SLC25A47, LAMA1, FFAR4, GOLGA6A, H3P44, ENHO, CCL4L1, MIR132, MIR141, MIR15B, MIR16-2, MIR182, MIR197,
MIR200C, MIR221, MIR296, MIR7-1, PLIN5, VN1R17P, GPR166P, CISD2, MIR375, MIR378A, H4C15, MIR146B, MIR505, HYCC1, NCF1, MIR33B, MIR873, FAS-AS1, KLRC4-KLRK1, P2RX5-TAX1BP3, MTCO2P12, H3P10

Disease: Fatty Liver Disease
UMLS: C4529962
